LMAF
Homo sapiens, Harmonizome dataset MotifMap Predicted Transcription Factor Targets

Set type: transcription factor
Association: target gene-transcription factor associations predicted using known transcription factor binding site motifs
Measurement: association by computational motif search

Genes (82):
- ADGRB2 (adhesion G protein-coupled receptor B2)
- AGRP (agouti related neuropeptide)
- AMHR2 (anti-Mullerian hormone receptor type 2)
- ANKRD13B (ankyrin repeat domain 13B)
- APOC3 (apolipoprotein C3)
- ASIC1 (acid sensing ion channel subunit 1)
- ATP6V0A1 (ATPase H+ transporting V0 subunit a1)
- C19orf67 (chromosome 19 open reading frame 67)
- CACNB3 (calcium voltage-gated channel auxiliary subunit beta 3)
- CARS1 (cysteinyl-tRNA synthetase 1)
- CASP7 (caspase 7)
- CATSPER2P1 (CATSPER2 pseudogene 1)
- CBFA2T3 (CBFA2/RUNX1 partner transcriptional co-repressor 3)
- CBLN2 (cerebellin 2 precursor)
- CHGA (chromogranin A)
- CLPTM1 (CLPTM1 regulator of GABA type A receptor forward trafficking)
- CNTN1 (contactin 1)
- COMTD1 (catechol-O-methyltransferase domain containing 1)
- CORO6 (coronin 6)
- CTSF (cathepsin F)
- CYFIP1 (cytoplasmic FMR1 interacting protein 1)
- CYP4F3 (cytochrome P450 family 4 subfamily F member 3)
- DIAPH3 (diaphanous related formin 3)
- DISP3 (dispatched RND transporter family member 3)
- EBF3 (EBF transcription factor 3)
- EME1 (essential meiotic structure-specific endonuclease 1)
- ENOX1 (ecto-NOX disulfide-thiol exchanger 1)
- EPOP (elongin BC and polycomb repressive complex 2 associated protein)
- ESRRB (estrogen related receptor beta)
- FBXL9P (F-box and leucine rich repeat protein 9, pseudogene)
- FXYD5 (FXYD domain containing ion transport regulator 5)
- GANAB (glucosidase II alpha subunit)
- GJD2 (gap junction protein delta 2)
- HINFP (histone H4 transcription factor)
- IVD (isovaleryl-CoA dehydrogenase)
- KAZN (kazrin, periplakin interacting protein)
- KCNC1 (potassium voltage-gated channel subfamily C member 1)
- KCNQ4 (potassium voltage-gated channel subfamily Q member 4)
- KIRREL3-AS2 (KIRREL3 antisense RNA 2)
- KRT10-AS1 (KRT10 antisense RNA 1)
- LAG3 (lymphocyte activating 3)
- LINC00907 (long independently transcribed non-coding RNA 907)
- LRFN1 (leucine rich repeat and fibronectin type III domain containing 1)
- LRRC8B (leucine rich repeat containing 8 VRAC subunit B)
- MAPK3 (mitogen-activated protein kinase 3)
- MAPKBP1 (mitogen-activated protein kinase binding protein 1)
- MICAL2 (microtubule associated monooxygenase, calponin and LIM domain containing 2)
- MIR22 (microRNA 22)
- MIR3652 (microRNA 3652)
- MKNK1 (MAPK interacting serine/threonine kinase 1)
- MLLT6 (MLLT6, PHD finger containing)
- NFE2L1 (NFE2 like bZIP transcription factor 1)
- NID2 (nidogen 2)
- NPM3 (nucleophosmin/nucleoplasmin 3)
- NUDT14 (nudix hydrolase 14)
- P4HA3 (prolyl 4-hydroxylase subunit alpha 3)
- PDE4A (phosphodiesterase 4A)
- PDZD7 (PDZ domain containing 7)
- PHB2 (prohibitin 2)
- PLCD3 (phospholipase C delta 3)
- PLD3 (phospholipase D family member 3)
- RAG1 (recombination activating 1)
- RARA (retinoic acid receptor alpha)
- RYR1 (ryanodine receptor 1)
- SLC24A4 (solute carrier family 24 member 4)
- SLC38A7 (solute carrier family 38 member 7)
- SLIRP-OT1 (SLIRP overlapping transcript 1)
- SNORA48 (small nucleolar RNA, H/ACA box 48)
- SOAT2 (sterol O-acyltransferase 2)
- SORBS1 (sorbin and SH3 domain containing 1)
- SPTB (spectrin beta, erythrocytic)
- STAC2 (SH3 and cysteine rich domain 2)
- STRA6 (signaling receptor and transporter of retinol STRA6)
- SUPT20H (SPT20 homolog, SAGA complex component)
- TERB1 (telomere repeat binding bouquet formation protein 1)
- TMC8 (transmembrane channel like 8)
- TRAC (T cell receptor alpha constant)
- UNC45A (unc-45 myosin chaperone A)
- UQCRH (ubiquinol-cytochrome c reductase hinge protein)
- WDR74 (WD repeat domain 74)
- WDR83OS (WD repeat domain 83 opposite strand)
- WT1 (WT1 transcription factor)
